Organism: Homo sapiens
Source: Enrichr library lncHUB lncRNA Co-Expression
Set type: genes whose expression correlates most with the named gene across public RNA-seq samples
Resource: https://amp.pharm.mssm.edu/lnchub/

Genes (100):
XBP1, CHRNB2, DNAJC12, GRIK1, IRX2, NTS, TMEM25, SIAH3, MAGI2, CDHR3, GDAP1, DACH1, NUCB2, CYP2A7, ABCC11, PEX5L, KCNS3, FGF12, FGF10, SLC7A2, NRIP3, NEGR1, TAT, ATP8A2, ENPP5,
IQSEC2, LRP2, PGR, CHST1, PCDH9, POLR1F, TMEM145, CARTPT, SCUBE2, TNNI3K, SYT7, JHY, FGF14, GATA3, ERBB4, DCDC1, CCDC89, NMBR, SREBF1, LRTM2, TM4SF18, ESR1, CYBRD1, CYP2A6, PHF21B,
CCDC170, PRSS23, PI15, DUSP4, PRKACB, TPRG1, PCSK1, SUSD4, TMEM181, GABRG2, FRY, CCDC158, GRM4, CACNB2, MED13L, UNC13A, MRPS30, SEMA6D, GPRIN3, AGTR1, MGAT4A, MANEAL, AKR7A3, CELSR2, TPH2,
DCLK1, NDP, HDC, SLC5A8, ADAM29, CYP2A13, LMX1B, GRIN2C, SLITRK1, LRRC53, SESN3, KCNE4, MAST4, GPR26, RAB39A, FAM107B, FTO, GLRB, WDR31, EDIL3, RERG, ELAPOR1, MALRD1, XKR7, SLCO3A1

Set: NMBR-AS1
